Organism: Homo sapiens
Source: GeneSigDB
Tissue: Leukemia
Study organism: Human
Platform: affy_HuGeneFL
Source paper: PMID 12893766, Table21

Genes (46):
- PIM1 (Pim-1 proto-oncogene, serine/threonine kinase)
- PLTP (phospholipid transfer protein)
- SEMA4D (semaphorin 4D)
- NDRG1 (N-myc downstream regulated 1)
- IDH1 (isocitrate dehydrogenase (NADP(+)) 1)
- LBR (lamin B receptor)
- UPP1 (uridine phosphorylase 1)
- IRF1 (interferon regulatory factor 1)
- IER3 (immediate early response 3)
- ST3GAL1 (ST3 beta-galactoside alpha-2,3-sialyltransferase 1)
- CEBPA (CCAAT enhancer binding protein alpha)
- CEBPE (CCAAT enhancer binding protein epsilon)
- TOP1 (DNA topoisomerase I)
- LITAF (lipopolysaccharide induced TNF factor)
- PKN1 (protein kinase N1)
- ALOX5AP (arachidonate 5-lipoxygenase activating protein)
- SMOX (spermine oxidase)
- MERTK (MER proto-oncogene, tyrosine kinase)
- PTPN6 (protein tyrosine phosphatase non-receptor type 6)
- GYPC (glycophorin C (Gerbich blood group))
- SLA (Src like adaptor)
- RARG (retinoic acid receptor gamma)
- PSAP (prosaposin)
- LSP1 (lymphocyte specific protein 1)
- THBD (thrombomodulin)
- HOXA1 (homeobox A1)
- TLE3 (TLE family member 3, transcriptional corepressor)
- PLEK (pleckstrin)
- BIK (BCL2 interacting killer)
- CD38 (CD38 molecule)
- ELF4 (E74 like ETS transcription factor 4)
- ARHGAP45 (Rho GTPase activating protein 45)
- TNFAIP2 (TNF alpha induced protein 2)
- SLC2A5 (solute carrier family 2 member 5)
- NCF1 (neutrophil cytosolic factor 1)
- PLCB2 (phospholipase C beta 2)
- LPO (lactoperoxidase)
- TNFRSF1B (TNF receptor superfamily member 1B)
- IGFBP6 (insulin like growth factor binding protein 6)
- ID1 (inhibitor of DNA binding 1)
- FGR (FGR proto-oncogene, Src family tyrosine kinase)
- JUND (JunD proto-oncogene, AP-1 transcription factor subunit)
- SPI1 (Spi-1 proto-oncogene)
- PIK3CG (phosphatidylinositol-4,5-bisphosphate 3-kinase catalytic subunit gamma)
- PPARG (peroxisome proliferator activated receptor gamma)
- FLNB (filamin B)

Signature: Leukemia_Park03_76genes
Table 2.Retinoid up-regulated genes in APL fusion protein-expressing cells * Probability of a false positive on individual genes using Student t test is reported as P value. † Mean fold changes were calculated using a simple division of raw expression values between experimental sample and control.
